microRNA set: CEBPB
Species: Homo sapiens
Database: miEAA, NPInter mature

microRNAs (1):
- hsa-miR-155-3p
